Relations of Homo sapiens SGPP2 in curated interaction databases, through Pathway Commons

SGPP2 interacts with PDLIM1 (BioGRID) [PMID 33961781]; RNF185 (BioGRID) [PMID 33961781].